Organism: Rattus norvegicus
Source: Rat Genome Database disease ontology annotations
Evidence codes: ISO sequence orthology

Genes annotated directly (1):
- Trpv1 (transient receptor potential cation channel, subfamily V, member 1): ISO from CTD PMID:19566590

Disease: Heartburn
Substernal pain or burning sensation, usually associated with regurgitation of gastric juice into the esophagus.
Identifier: DOID:9003181
Synonyms: Pyroses; Pyrosis
Parent terms: is a Digestive Signs and Symptoms
